Organism: Xenopus tropicalis
Source: Alliance of Genome Resources disease annotations
Evidence codes: IEA electronic annotation

Associated genes (5):
- acsl3 (acyl-CoA synthetase long chain family member 3): implicated via orthology, IEA based on FAA1 (Sce), FAA4 (Sce)
- acsl4 (acyl-CoA synthetase long-chain family member 4): implicated via orthology, IEA based on FAA1 (Sce), FAA4 (Sce)
- aldh3a2 (aldehyde dehydrogenase 3 family member A2): implicated via orthology, IEA based on ALDH3A2 (Hsa), HFD1 (Sce), alh-4 (Cel)
- aldh3b1 (aldehyde dehydrogenase 3 family member B1): implicated via orthology, IEA based on HFD1 (Sce), alh-4 (Cel)
- aldh3b4 (aldehyde dehydrogenase 3 family member B4): implicated via orthology, IEA based on HFD1 (Sce), alh-4 (Cel)

Disease: Sjogren-Larsson syndrome
A syndrome that is characterized by ichthyosis, mental retardation, spastic paraparesis, macular dystrophy, and leukoencephalopathy, and has material basis in autosomal recessive inheritance of homozygous or compound heterozygous mutation in the aldehyde dehydrogenase 3 family member A2 (ALDH3A2) gene, which encodes fatty aldehyde dehydrogenase, on chromosome 17p11.
Identifier: DOID:14501
Synonyms: ALDH3A2-RELATED CONDITION; ALDH3A2-RELATED DISORDERS; congenital icthyosis, mental retardation, spasticity syndrome; FALDH deficiency; fatty acid alcohol oxidoreductase deficiency; Fatty Alcohol:NAD+ Oxidoreductase Deficiency
Parent terms: is a autosomal recessive disease; is a ichthyosis; is a syndrome; is a Genetic Skin Diseases; is a lipid storage disease
